Relations of Homo sapiens TOMM5 in MSigDB transcription factor motif sets, through Pathway Commons

TOMM5 has its expression controlled by ETS2; TFAP4.